Organism: Caenorhabditis elegans
Source: WormEnrichr library GO Biological Process AutoRIF Predicted zscore
Set type: genes predicted for the term from their co-expression with genes already linked to it

Genes (200):
aat-5, abts-3, ace-2, acs-17, acy-3, aex-3, atgp-1, atln-2, bam-2, bar-1, bug-1, C14A4.12, C26D10.6, C34F6.10, C44H9.5, C46H11.10, camt-1, ccb-1, ccch-1, ceh-18, cest-26, ckk-1, ckr-2, clip-1, cpna-5,
crim-1, daf-5, deb-1, dep-1, dgk-1, dgk-5, DH11.5, dlk-1, dmsr-1, dmsr-8, dnbp-1, dop-5, dyc-1, dyn-1, egl-10, egl-15, egl-19, egl-44, egl-8, exc-5, exc-7, F07H5.4, F10E7.9, F21D12.3, F26F12.3,
F28C1.3, F32B5.6, F32B5.7, F46G10.2, fbxa-24, fbxl-1, frm-3, gar-2, gbb-1, gfrl-1, gid-2, glt-4, gpa-7, gpcp-1, H10E21.5, hda-4, hif-1, hir-1, hlh-11, hlh-30, ifbp-1, ilcr-1, inx-1, ist-1, jnk-1,
jph-1, K02A6.3, K03A11.5, K05F1.6, kcc-2, kin-1, kin-2, kin-29, kin-36, klp-4, lec-3, let-756, lev-10, lgc-39, lgc-50, lim-9, lin-14, lin-18, lin-2, lin-59, lpr-2, M02E1.1, M03C11.1, madf-9, marc-5,
mef-2, mgl-2, mig-39, mlk-1, mpz-1, mrp-1, nca-2, ncr-1, ncs-2, ncx-2, ncx-4, nep-11, nep-21, nep-26, nfki-1, nhr-1, nhr-120, nhr-14, nhr-19, nhr-3, nhr-45, nhr-88, nlg-1, nrx-1, olrn-1,
pde-1, pde-4, pde-6, pdfr-1, pef-1, pes-7, pitp-1, pkc-1, plc-1, ptl-1, ptp-1, qui-1, ras-1, rbf-1, rgs-6, rpy-1, rskn-2, saeg-1, seb-3, sem-4, shl-1, shn-1, sipa-1, slo-1, sma-9,
snf-3, soc-2, spv-1, srr-4, T01E8.1, T12A7.2, T13H5.1, T23F2.2, T28D6.4, tax-6, tom-1, tpa-1, tps-1, trk-1, twk-2, twk-8, unc-1, unc-10, unc-103, unc-13, unc-14, unc-16, unc-18, unc-2, unc-36,
unc-43, unc-49, unc-53, unc-64, unc-7, unc-73, unc-79, unc-80, unc-82, unc-83, unc-9, unk-1, vhp-1, W06H8.6, wdr-62, xbx-5, Y15E3A.4, Y43E12A.2, Y54G2A.11, Y54G2A.26, ZC190.4, ZC581.9, zfh-2, ZK470.2, ztf-17

Gene set: response to oxygen radical (GO:0000305)
